GO term: negative regulation of metanephric nephron tubule epithelial cell differentiation
Species: Mus musculus
Database: Gene Ontology annotations
Description: Any process that decreases the frequency, rate or extent of metanephric nephron tubule epithelial cell differentiation.
Identifier: GO:0072308
Parent terms: is a negative regulation of nephron tubule epithelial cell differentiation; is a regulation of metanephric nephron tubule epithelial cell differentiation
Regulates: negatively regulates metanephric nephron tubule epithelial cell differentiation
Aspect: biological process
Evidence codes: ISS sequence or structural similarity

Genes annotated directly (1):
- Stat1 (signal transducer and activator of transcription 1): involved in, ISS
